GO term: acetylcholinesterase activity
Species: Macaca mulatta
Database: Gene Ontology annotations
Description: Catalysis of the reaction: acetylcholine + H2O = choline + acetate.
Identifier: GO:0003990
Parent terms: is a cholinesterase activity
Aspect: molecular function
Evidence codes: IBA biological aspect of ancestor; IEA electronic annotation; ISS sequence or structural similarity

Genes annotated directly (2):
- ACHE (acetylcholinesterase): enables, IEA; IBA
- BCHE (butyrylcholinesterase): enables, IBA; IEA; ISS
